Pathway: Methadyl Acetate Action Pathway
Species: Rattus norvegicus
Database: PathWhiz, Enrichment Map gene sets
Identifier: PW000655
Note: members projected from human orthologs

Genes (27):
Adra1a, Atp1a1, Atp1a2, Atp1a3, Atp1a4, Atp1b1, Atp1b2, Atp1b3, Cacna1a, Cacna2d2, Cacnb1, Chrna4, Chrnb2, Drd1, Fxyd2, Grin1, Grin2a, Htr1a, Kcnd2, Oprm1, Pcsk2, Pomc, Scn10a, Scn1b, Slc6a2,
Slc6a3, Slc6a4
